PD083757
Homo sapiens, Probes & Drugs

Targets (4):
- CYP2C19 (cytochrome P450 family 2 subfamily C member 19): biochemical pActivity 5.77
- CYP2C9 (cytochrome P450 family 2 subfamily C member 9): biochemical pActivity 6.1
- CYP3A4 (cytochrome P450 family 3 subfamily A member 4): biochemical pActivity 5.3
- PLK4 (polo like kinase 4): biochemical pActivity 8.64
